# specific language impairment

Organism: Xenopus laevis
Source: Alliance of Genome Resources disease annotations
Evidence codes: IEA electronic annotation

A language disorder characterized by difficulty in language acquisition despite otherwise normal development and in the absence of any obvious explanatory factors.

Associated genes (4):
- cntnap2.L (contactin associated protein 2 L homeolog): implicated via orthology, IEA based on CNTNAP2 (Hsa)
- cntnap2.S (contactin associated protein 2 S homeolog): implicated via orthology, IEA based on CNTNAP2 (Hsa)
- tm4sf20.L (transmembrane 4 L six family member 20 L homeolog): implicated via orthology, IEA based on TM4SF20 (Hsa)
- tm4sf20.S (transmembrane 4 L six family member 20 S homeolog): implicated via orthology, IEA based on TM4SF20 (Hsa)

Identifier: DOID:0060244
Synonyms: specific language disorder; specific language disorders
Parent terms: is a Language Development Disorders
